Gene set: H3K27ac_Brain Inferior Temporal Lobe
Species: Homo sapiens
Database: Harmonizome dataset Roadmap Epigenomics Histone Modification Site Profiles
Set type: histone modification site profile
Association: gene-histone modification site profile associations by modification of histone near gene in cell or tissue
Measurement: histone DNA-binding by ChIP-seq

Genes (2151):
AADAT, AAGAB, AASS, AATF, ABAT, ABCA9, ABCB7, ABCC1, ABCD1, ABHD13, ABHD18, ABL2, ABLIM2, ACAD9, ACADSB, ACBD5, ACCS, ACER2, ACOT7, ACP6, ACSBG1, ACSF2, ACSL4, ACSS3, ACTN2,
ACTR10, ACTR2, ACTR3C, ACTRT3, ACVR1C, ACYP2, ADAM12, ADAM15, ADAMTS19, ADAMTS3, ADAMTS6, ADGRA3, ADGRF3, ADIRF, ADNP, ADPRH, AEBP2, AGBL2, AGBL4, AGTPBP1, AHI1, AHI1-DT, AIDA, AIG1, AIRIM,
AK3, AK7, AKAP9, AKR1A1, AKR7A2, AKT1, ALDH1B1, ALDH1L1, ALDH2, ALDH3A1, ALG10, ALG6, ALG8, AMER1, AMFR, AMIGO3, AMN1, AMOTL1, ANAPC10, ANAPC7, ANKH, ANKHD1, ANKHD1-EIF4EBP3, ANKMY2, ANKRD13C,
ANKRD13C-DT, ANKRD17, ANKRD27, ANKRD36, ANKRD36B, ANKRD42, ANKRD49, ANKRD53, ANKS1B, ANO5, ANO6, ANXA5, ANXA7, AOC2, AOX2P, AP1S2, AP3B2, AP3M2, AP4S1, APAF1, APBA2, APEX2, APH1B, APLP2, APOE,
APOL6, APTX, ARB2A, AREL1, ARFGAP3, ARFIP1, ARG2, ARGLU1, ARHGAP19, ARHGAP19-SLIT1, ARID3B, ARIH2OS, ARL1, ARL14EP, ARL5A, ARL6IP6, ARL9, ARMCX3, ARRDC1, ARRDC1-AS1, ASAH1, ASAH2B, ASPRV1, ASXL2, ATAD2B,
ATAD3B, ATAD5, ATF2, ATF6, ATF7IP, ATG14, ATG2B, ATG4A, ATG4D, ATOH7, ATOSA, ATP13A4, ATP2B3, ATP5F1A, ATP5F1C, ATP5MJ, ATP6AP2, ATP9B, ATPAF2, ATRNL1, ATRX, ATXN10, ATXN3, AXDND1, B3GALNT1,
B3GALNT2, BAG4, BAHD1, BAX, BAZ2A, BBOF1, BBS4, BBS7, BCAS2, BCKDHB, BCO1, BDNF-AS, BET1, BICC1, BICDL1, BICRAL, BLM, BLMH, BLOC1S2, BLTP1, BMAL2, BMERB1, BMP2, BMPR1A, BMS1,
BMS1P4, BOD1, BORA, BRCA1, BRCA2, BRCC3, BRICD5, BRINP3, BRIX1, BRME1, BROX, BST2, BTBD10, BTBD9, BTN2A3P, BTN3A1, BTN3A2, BTN3A3, C11ORF48, C11orf87, C14orf93, C19orf44, C19orf47, C1D, C1GALT1C1,
C1orf53, C1QC, C1QTNF2, C1QTNF6, C1R, C1RL, C22orf23, C2orf15, C3orf18, C4orf36, C4orf46, C5orf22, C5orf34, C8orf34, C9orf78, CAAP1, CABCOCO1, CABIN1, CACNA2D2, CACNA2D3, CALD1, CALR3, CAMSAP1, CAP1, CAPZA1,
CAPZA2, CARD19, CARD8, CARD8-AS1, CARF, CARMN, CATSPERG, CAV2, CBFA2T2, CBL, CBX3P2, CBY1, CC2D1A, CC2D2B, CCDC112, CCDC121, CCDC134, CCDC14, CCDC149, CCDC169, CCDC169-SOHLH2, CCDC170, CCDC171, CCDC181, CCDC191,
CCDC28B, CCDC40, CCDC43, CCDC59, CCDC71L, CCDC77, CCDC83, CCNB1, CCNE1, CCNK, CCNT1, CCNT2, CCSER1, CCSER2, CCT2, CCT6A2P, CCT6B, CD109, CD2AP, CD83, CD8A, CDC16, CDC23, CDH2, CDH9,
CDHR1, CDK5RAP3, CDK8, CDKAL1, CDKN2B, CDO1, CDS1, CDT1, CDV3, CEBPA, CEBPZ, CECR3, CECR7, CELF1, CENPH, CENPK, CENPU, CEP112, CEP126, CEP131, CEP152, CEP162, CEP19, CEP192, CEP295,
CEP350, CEP43, CEP44, CEP57, CEP70, CEP83, CEP85L, CERS6, CFAP206, CFAP263, CFAP418, CFAP52, CFAP61, CFAP69, CFAP92, CFDP1, CFL1P1, CFL2, CHAC2, CHAMP1, CHCHD10, CHD1L, CHGB, CHI3L2, CHKB,
CHKB-CPT1B, CHLSN, CHMP1A, CHN2, CHRM1, CHRNA4, CHST13, CHURC1, CHURC1-FNTB, CIART, CIC, CIMAP1C, CIMAP3, CIMIP6, CISD2, CLASP1, CLCC1, CLEC2B, CLINT1, CLIP2, CLN6, CLPTM1L, CMAHP, CMC1, CMC4,
CNEP1R1, CNOT10, CNOT6, CNOT9, CNPPD1, CNTLN, CNTN6, CNTNAP2, COA1, COG3, COG6, COL11A1, COL12A1, COL6A1, COMMD1, COMMD10, COMMD4, COMMD6, COP1, COPB2, COPG2, COPS2, COPS8, COQ10B, CORT,
COX10, COX15, COX16, COX19, COX7A2, CPNE8, CPSF3, CRELD1, CRHBP, CROT, CRYBA1, CRYZ, CRYZL1, CS, CSK, CSMD2, CSNK1G1, CSNK1G3, CSRP2, CST3, CSTF2, CSTPP1, CTBP1, CTC1, CTDP1,
CTDSPL2, CTNNBL1, CTNND2, CTR9, CTSC, CTSH, CTTN, CTXN2, CUL1, CUL2, CUTC, CWC15, CWC22, CWC25, CWF19L1, CWF19L2, CXCL2, CYB561A3, CYB5A, CYBRD1, CYP2U1, CYP39A1, CYP4X1, CYP7B1, CYSRT1,
DAG1, DAP3, DARS1, DBF4, DBF4B, DCAF17, DCAF4, DCAF6, DCDC1, DCUN1D2, DCUN1D5, DDB1, DDHD2, DDX11, DDX11L2, DDX18, DDX52, DDX60, DECR1, DENND1B, DEPDC1, DEPDC1B, DEPDC4, DERA, DERL2,
DFFA, DGCR5, DGCR6L, DGKH, DHDDS, DHFR, DHRS7B, DHX29, DHX30, DHX35, DHX57, DISP2, DKFZP434A062, DLEU2, DLEU7, DLG2, DMAC1, DMAC2, DMD, DMWD, DNA2, DNAAF8, DNAI1, DNAJA3, DNAJB14,
DNAJB6, DNAJC1, DNAJC10, DNAJC13, DNAJC19, DNAJC24, DNAJC25, DNAJC25-GNG10, DNAJC28, DNMT1, DOC2GP, DOCK7, DOCK9, DOK5, DOP1A, DPAGT1, DPH1, DPH5, DPH6, DPY19L2, DPY19L2P2, DPY19L2P4, DPY19L4, DPY30, DRAM2,
DROSHA, DSCC1, DTX3L, DUS3L, DUSP1, DUSP12, DUSP14, DUSP16, DUSP3, DUT, DYNC2LI1, DYNLRB2, DYNLT2B, DYNLT5, DYRK3, E2F5, EAF2, EBAG9, EDC3, EDEM3, EDRF1, EED, EEF1AKMT3, EEF1D, EEF2,
EFCAB6, EFCAB7, EFL1, EFNA5, EFS, EHD2, EID2B, EID3, EIF1AX, EIF1AY, EIF2AK1, EIF2AK3, EIF2S3, EIF3A, EIF4A3, EIF6, ELP4, EMC9, EMP1, EMSY, ENAH, ENGASE, ENPP4, ENPP5, ENTPD5,
ENTPD7, ENTR1, ENTREP3, EPB41L4A, EPB41L5, EPG5, EPHA6, EPM2A, EPSTI1, ERC1, ERC2, ERCC6L2, ERCC8, ERGIC2, ERGIC3, ERI1, ERICH6, ERN1, ERV3-1, ESR1, ESS2, ESYT2, ETAA1, ETFA, ETFB,
ETFDH, ETV7, EVA1C, EWSAT1, EXD2, EXO5, EXOC1, EXOC2, EXOC4, EYA3, FAF1, FAF2, FAHD2A, FAM110A, FAM110C, FAM120A2P, FAM120C, FAM135B, FAM149A, FAM151B, FAM156A, FAM162B, FAM178B, FAM181A-AS1, FAM201A,
FAM219A, FAM222B, FAM234B, FAM3C, FAM76A, FAM76B, FAM86DP, FAM86EP, FANCF, FANCI, FASTKD1, FASTKD4, FBF1, FBLN5, FBXL19, FBXL20, FBXO11, FBXO22, FBXO3, FBXO30, FBXO4, FBXO40, FBXO45, FBXO8, FBXW2,
FCF1, FCGRT, FCRLA, FCSK, FDX1, FDX2, FER1L5, FERMT3, FETUB, FGF1, FIGNL1, FIP1L1, FKBP1B, FKTN, FLJ37035, FLJ41941, FLT3LG, FLVCR2, FLYWCH2, FN1, FNTA, FOS, FOXK2, FPGT, FPGT-TNNI3K,
FRMD4B, FRMPD4, FSBP, FSTL1, FUNDC2, G0S2, GADD45G, GAK, GALNT12, GALNT13, GALNT14, GALNT17, GALNT7, GALNTL6, GAPVD1, GAR1, GARRE1, GAS5, GAS7, GBF1, GBGT1, GCC1, GCLC, GCSH, GDAP2,
GDF10, GEMIN6, GEN1, GFOD2, GGACT, GHR, GID4, GIMAP2, GIN1, GINS3, GIPC1, GJA1, GJD4, GLIPR1L1, GLO1, GLRA3, GMCL1, GMEB2, GMFB, GMPPA, GMPS, GNG10, GNG12, GNL3L, GNPDA2,
GNPNAT1, GOLGA5, GOLGB1, GOLPH3L, GOLT1B, GORAB, GPAM, GPAT4, GPATCH1, GPATCH2, GPATCH8, GPN1, GPR161, GPR176, GPR19, GPR35, GPR52, GPR75, GPR75-ASB3, GPRC5C, GPRIN3, GPSM1, GRAMD1C, GRIK1-AS1, GRIP1,
GRM5, GRSF1, GSAP, GTF3C2, GTPBP10, GUCY1A1, GUCY1A2, GUSB, GXYLT1, GYG1, H1-10, H1-10-AS1, H2AC11, H2AC15, H2AC20, H2AC25, H2AJ, H2BC21, H2BC26, H2BC5, H3C3, H4C3, H4C9, HACE1, HADHA,
HADHB, HAPLN1, HAT1, HAUS5, HCFC2, HCG11, HCG25, HCST, HDAC2, HDAC3, HDAC6, HDGFL3, HDHD2, HDHD3, HEATR1, HEATR5A, HECTD2, HELB, HELLS, HEMK2, HES1, HGF, HIBADH, HIF1A-AS2, HIGD2A,
HIGD2B, HILPDA, HIVEP3, HLA-H, HLCS, HLTF, HMGCLL1, HMGCR, HMGN4, HMGN5, HMSD, HNRNPA1L2, HOMER3, HPX, HRH1, HSBP1, HSBP1L1, HSD17B4, HSD17B7P2, HSDL2, HSF2, HSH2D, HSPA13, HSPA4L, HSPB2,
HSPB2-C11orf52, HSPH1, IARS2, ICA1L, ID2, IDH3A, IDNK, IER3IP1, IFI44L, IFIH1, IFNGR1, IFT172, IFT22, IFT52, IFT74, IFTAP, IGBP1, IGFBP3, IKBIP, IKBKB, IKZF5, IL17RC, IL23A, ILKAP, IMMP1L,
IMPA2, INAFM1, INCENP, ING2, ING3, INMT, INMT-MINDY4, INO80, INO80D, INPP4B, INPP5F, INTS10, INTS15, INTS8, INTS9, INTU, IPCEF1, IPMK, IQCB1, IQCH, IQGAP3, IRAK1BP1, IRAK4, ISCA2, ISG20,
ISY1, ISY1-RAB43, ISYNA1, ITGA1, ITGB1BP1, ITGB3BP, ITGB5, ITM2A, ITPA, ITSN1, ITSN2, IWS1, IZUMO1, JAM2, JMJD8, JPT2, JPX, KATNBL1, KAZN, KCMF1, KCNH8, KCNJ5-AS1, KCNK3, KCNN2, KCTD10,
KCTD20, KDM2A, KDM2B, KDM4B, KDM4C, KDM4D, KDM5A, KDM6B, KDM7A, KGD4, KHDC1, KIAA1143, KIAA1191, KIF15, KIF16B, KIF18B, KIF21A, KIF27, KIFAP3, KIFC3, KLHDC4, KLHL20, KLHL24, KLHL27, KLHL8,
KLLN, KMT2C, KPNA1, KPNA4, KRABD4, KRR1, KTN1, KTN1-AS1, LACTB, LAMTOR3, LARP1B, LARS2, LATS1, LCLAT1, LCP2, LDAH, LEKR1, LENG1, LGI1, LIG1, LIG4, LIMA1, LIN7C, LIN9, LINC00327,
LINC00339, LINC00467, LINC00471, LINC00486, LINC00574, LINC02872, LINC02875, LINC02908, LINC03042, LIPT1, LNPEP, LOC100128288, LOC100129361, LOC100130691, LOC100130705, LOC100134868, LOC100192426, LOC100270746, LOC100271832, LOC100287944, LOC100288842, LOC100288846, LOC100379224, LOC100499489, LOC100505622,
LOC100506178, LOC100506844, LOC100507250, LOC155060, LOC253573, LOC283922, LOC284632, LOC344967, LOC389247, LOC400548, LOC441242, LOC493754, LOC554206, LOC643733, LOC643923, LOC644554, LOC653486, LOC90834, LOC93622, LPGAT1, LRBA, LRGUK, LRIF1, LRP1B, LRP5,
LRRC20, LRRC28, LRRC49, LRRIQ3, LRRN1, LRTM1, LSG1, LSM1, LSM5, LTA4H, LTV1, LYN, MACROD1, MACROH2A2, MAGEH1, MAK16, MAML3, MAN2A2, MANBAL, MANEA, MAP2K6, MAP3K20, MAP3K4, MAP4K1, MAP4K2,
MAP6, MAPK1IP1L, MAPK8IP3, MAPKAPK5-AS1, MAPKBP1, MARCHF6, MARCHF7, MATK, MBD5, MBIP, MBTD1, MBTPS2, MCCC1, MCEE, MCF2L2, MCMDC2, MCTS1, MED14, MED6, METRN, METTL1, METTL14, METTL18, METTL25, MEX3A,
MEX3B, MFAP1, MGC2889, MGC72080, MGMT, MICU1, MICU3, MID2, MINDY3, MINPP1, MIPEP, MIR1253, MIR1287, MIR1306, MIR153-1, MIR17HG, MIR195, MIR210HG, MIR328, MIR33A, MIR3661, MIR3909, MIR3913-1, MIR4316, MIR4429,
MIR4453, MIR4453HG, MIR4646, MIR4653, MIR4665, MIR4680, MIR4711, MIR4716, MIR4733, MIR4741, MIR4762, MIR4779, MIR4784, MIR4804, MIR497, MIR557, MIR564, MIR942, MKS1, MLF1, MLX, MMP24, MMS22L, MOGAT1, MOGS,
MORN2, MPHOSPH10, MPHOSPH6, MPLKIP, MPND, MPP4, MPV17, MPZ, MPZL3, MRE11, MROH8, MRPL11, MRPL12, MRPL15, MRPL3, MRPL42, MRPL45P2, MRPL9, MRPS10, MRPS12, MRPS31, MSRB2, MTA3, MTCH2, MTCP1,
MTERF1, MTERF2, MTFR1, MTIF2, MTMR9, MTNAP1, MTR, MTREX, MTRF1, MTRFR, MVB12A, MYADM, MYBBP1A, MYL12A, MYLK4, MYO15B, MYO3B, MYO7A, MYOM1, MZT1, N4BP2, NAA38, NAA60, NAALAD2, NABP1,
NAE1, NALF1, NAP1L5, NARS2, NBAS, NBPF1, NBR2, NCAPG2, NCKIPSD, NCLN, NCOR1, NDC1, NDEL1, NDST2, NDUFA9, NDUFAB1, NDUFAF2, NDUFAF6, NDUFAF7, NDUFS4, NDUFS5, NDUFV1, NDUFV3, NECTIN3-AS1, NEFL,
NEIL2, NEK4, NEK5, NELFB, NELL1, NELL2, NEU1, NEURL3, NEUROD6, NF1, NFIC, NFS1, NFU1, NFXL1, NGEF, NHLRC1, NIBAN2, NIF3L1, NINJ2, NIPA1, NIPAL2, NIPBL, NIPSNAP3B, NIT2, NKAIN3,
NKAP, NMD3, NME5, NMI, NMNAT2, NMRAL1, NMT2, NOA1, NOAZFP, NOC2L, NOD1, NOL4, NOL8, NOM1, NOPCHAP1, NPAS2, NPC2, NPM3, NPTN, NPY5R, NR2F6, NRBF2, NRDC, NRP2, NRSN1,
NSD1, NSD2, NSMAF, NSRP1, NT5C, NT5C3B, NT5M, NTPCR, NUB1, NUCB2, NUDC, NUDT12, NUDT13, NUDT15, NUDT16L2P, NUDT19, NUDT7, NUP107, NUP155, NUP160, NUP35, NUSAP1, NWD2, OBI1, OCIAD1,
ODAD1, ODR4, OIP5, OMA1, ORAI3, ORC1, ORC3, ORC4, ORC6, OSBPL10, OSBPL1A, OSBPL7, OSGIN2, OSTC, OSTM1, OTX1, OXSR1, P2RX5, P2RX5-TAX1BP3, P4HA1, PACRG, PALM2AKAP2, PALS2, PANK1, PANK3,
PARD3B, PARL, PARM1, PARPBP, PARVA, PBX3, PCCA, PCDH8, PCGF3, PCGF6, PCLO, PCSK1, PCYOX1L, PCYT1A, PCYT1B, PDCD6IP, PDHA1, PDIA2, PDK3, PDP2, PDRG1, PDSS2, PELI2, PEPD, PER1,
PEX11G, PEX13, PEX7, PFDN1, PFKM, PGBD3, PGGT1B, PGM1, PGM2, PHACTR4, PHAF1, PHC1, PHF14, PID1, PIGB, PIGC, PIGK, PIGU, PIGW, PIGX, PIK3R4, PIP4K2B, PITPNM1, PITRM1, PKIA,
PLA2G12A, PLA2G4C, PLCL1, PLEKHA1, PLEKHA3, PLEKHA8P1, PLEKHJ1, PLGRKT, PLXNA4, PM20D2, PMM2, PMP2, PMPCA, PMPCB, PMS2P4, POC1A, POC1B, POC1B-GALNT4, POC5, PODXL2, POFUT3, POLD3, POLI, POLQ, POLR1F,
POLR1G, POLR2F, POM121, POMZP3, POPDC3, POR, POU2F2, PPFIA2, PPIL2, PPIL3, PPM1J, PPP1CB, PPP1R13B, PPP1R26, PPP1R3E, PPP2CA, PPP2R2D, PPP2R3C, PPP2R5E, PPP4R3A, PPP6R2, PPP6R3, PPWD1, PRCP, PRDM10,
PRDM4, PRDM5, PRIM2, PRKCSH, PRKD1, PRKRIP1, PRMT9, PRND, PRORP, PRP4K, PRPF18, PRPF39, PRPF40A, PRPF6, PRR5L, PRRG2, PRRT1, PRSS23, PSD3, PSMA4, PSMB8, PSMC4, PSMD10, PSMD14, PSME4,
PSMG1, PTDSS1, PTDSS2, PTEN, PTENP1, PTGR1, PTK2B, PTP4A1, PTPRJ, PURG, PUS7L, PWP1, PWWP2A, PXMP4, PXT1, QRSL1, QTRT2, R3HDM2, R3HDM4, RAB11A, RAB11FIP1, RAB1A, RAB23, RAB27B, RAB28,
RAB2B, RAB37, RAB39A, RAB3C, RAB3GAP1, RAB3GAP2, RAB5A, RAB6A, RABGAP1L, RACGAP1, RAD50, RAD54B, RADX, RAE1, RALA, RALBP1, RAMAC, RANBP2, RANBP6, RAP1A, RAP2C, RAPGEF5, RARS1, RARS2, RASSF3,
RASSF8, RBAK, RBAK-RBAKDN, RBBP5, RBBP7, RBBP8, RBM12B-AS1, RBM19, RBM25, RBM27, RBM45, RBMS2, RBMX2, RCC1, RCCD1, RCN1, RCOR3, RDH10, RECQL, RELB, RELL2, REXO4, RFC4, RFK, RFWD3,
RFXANK, RGS17, RGS7, RGS9BP, RHBDD1, RHEBL1, RHOF, RHPN1, RHPN1-AS1, RIC1, RIOK3, RIOX1, RIPK2, RIPOR2, RIT2, RMND5A, RNASEL, RNF111, RNF144B, RNF150, RNF180, RNF2, RNF217-AS1, RNF32, RNF32-DT,
RNGTT, RNLS, RNPC3, RNU11, RO60, ROBO2, ROCK2, ROMO1, RPAP1, RPF1, RPF2, RPGR, RPH3AL, RPL36AL, RPL39, RPN2, RPP30, RPS23, RPS3A, RPS4Y1, RPS6KA5, RPS6KB1, RPUSD3, RRN3, RRP15,
RSL24D1, RSRC1, RSU1, RTCA, RTL6, RTL8B, RTN4IP1, RTP4, RTRAF, RTTN, RUNDC3B, RWDD4, S1PR5, SAMD15, SAMTOR, SANBR, SAR1B, SARS2, SART1, SAXO2, SAYSD1, SBDS, SBDSP1, SCAF11, SCAF4,
SCG5, SCGB1C1, SCLY, SCML1, SCN1A, SCP2, SDF2L1, SEC11A, SEC23A, SEC24A, SEC24D, SEC61G, SEC63, SEL1L, SELENOF, SELENOI, SELENOK, SENP1, SENP5, SEPT5-GP1BB, SEPTIN7P2, SEPTIN7P9, SERTM1, SETD3, SETD5,
SFMBT2, SFSWAP, SFXN4, SGCA, SGMS1, SGO2, SH3BGRL, SH3BGRL2, SH3D19, SH3GL3, SH3PXD2A, SHANK3, SHFL, SHISA7, SHQ1, SIK2, SIRAL1, SIRAL2, SIRT4, SIX4, SKA1, SKAP2, SKP1, SLC10A7, SLC16A1,
SLC16A13, SLC17A5, SLC22A4, SLC25A12, SLC25A15, SLC25A16, SLC25A20, SLC25A21, SLC25A27, SLC25A29, SLC25A30, SLC25A40, SLC26A2, SLC26A4, SLC26A6, SLC29A2, SLC30A1, SLC30A6, SLC35A1, SLC35B4, SLC35F1, SLC35F5, SLC35G2, SLC36A4, SLC38A6,
SLC38A9, SLC39A9, SLC4A4, SLC66A1, SLC67A2, SLC6A11, SLC71A1, SLC7A2, SLC7A5, SLC7A6OS, SLC8A1, SLC8B1, SLC9A6, SLC9A8, SLF2, SLIRP-OT1, SLIT2-IT1, SLMAP, SMAD2, SMAD5-AS1, SMARCA4, SMARCB1, SMARCC1, SMARCC2, SMC3,
SMC6, SMCHD1, SMG1, SMIM8, SMOC1, SMPD4, SNAPC1, SNCAIP, SNF8, SNHG28, SNHG3, SNORA30, SNORA4, SNORA63, SNORA70, SNORA80B, SNORD100, SNORD19, SNORD28, SNORD46, SNORD58C, SNORD74, SNORD82, SNORD83B, SNRPB2,
SNRPC, SNRPF, SNU13, SNX13, SNX2, SNX29, SNX3, SNX32, SOAT1, SOCS4, SOCS5, SORBS2, SORBS3, SOS2, SPAST, SPATA33, SPATA4, SPCS3, SPDL1, SPECC1L, SPEN-AS1, SPICE1, SPIDR, SPIN4, SPIRE2,
SPMIP8, SPNS1, SPPL3, SPRED3, SPRY2, SPRY3, SPRY4, SPTBN2, SPTSSB, SRA1, SRFBP1, SRP54, SRRM1, SRRT, SRSF6, SS18, SSR2, SSR4, SSU72, ST20-AS1, ST20-MTHFS, ST6GALNAC5, ST7-AS1, ST7L, STAG3L4,
STAM2, STAU1, STAU2, STK11IP, STK25, STPG2, STRAP, STRIP1, STRN, STT3A, STT3B, STXBP1, STXBP6, STYX, SUGCT, SUGT1P3, SULT1C4, SUMF1, SUPT20H, SUPT3H, SWAP70, SWT1, SYBU, SYNE3, SYNGR4,
SYNJ2BP, SYNJ2BP-COX16, SYPL1, TAAR6, TAF1, TAF12, TAF2, TAF5, TAF5L, TAF7, TAF9B, TAL1, TAS2R40, TASOR2, TASP1, TBC1D1, TBC1D19, TBC1D24, TBC1D25, TBC1D31, TBC1D32, TBCC, TBCEL, TBCK, TBL3,
TCAF1, TCAIM, TCEAL3, TCEAL4, TCEANC2, TCTN2, TDRD7, TDRP, TELO2, TET2, TEX30, TEX9, TFAM, TFAP4, TFG, THSD7A, TICAM2, TIGD4, TIGD5, TIGD7, TIMELESS, TIMMDC1, TJP2, TK2, TKFC,
TLR3, TM2D1, TM2D2, TMA16, TMED3, TMED4, TMED8, TMED9, TMEM106C, TMEM11, TMEM131L, TMEM138, TMEM143, TMEM167A, TMEM168, TMEM185A, TMEM186, TMEM196, TMEM209, TMEM219, TMEM232, TMEM237, TMEM263, TMEM38B, TMEM42,
TMEM45A, TMEM50A, TMEM59, TMEM67, TMEM91, TMEM97, TMLHE, TMSB4X, TNFRSF11B, TNFSF13, TNFSF13B, TOM1L1, TOMM22, TOP1MT, TOPBP1, TOR1AIP1, TOR1B, TP53, TP53TG1, TPGS1, TPM1, TPR, TRAPPC11, TRAPPC2B, TRAPPC5,
TRAPPC8, TRIL, TRIM24, TRIM35, TRIM52, TRIP11, TRMT10C, TRMT13, TRMT1L, TRMT2B, TRMT5, TRMT61B, TRNT1, TRPM2, TRPM7, TSACC, TSGA10, TSLIG3B, TSN, TSNAX, TSNAX-DISC1, TSPYL2, TTC28-AS1, TTC38, TTC5,
TTC7A, TTI1, TTTY15, TUBD1, TUBGCP2, TUBGCP3, TUFM, TUG1, TULP2, TXLNGY, TXN, TXNDC9, TYK2, TYW3, UACA, UBA6, UBAP1, UBAP2, UBE2A, UBE2D3, UBE2K, UBE2Q2, UBE2R2, UBE4A, UBE4B,
UBL4A, UBL7, UBQLN1, UBR2, UBR3, UBR5, UBTD2, UBXN7, UBXN8, UGGT2, UHRF2, ULK4, UNC119, UPF3B, UPRT, UQCC1, UQCC2, UQCC3, UQCR10, UQCRQ, URB1, URB1-DT, URB2, USP1, USP10,
USP15, USP22, USP40, USP53, USP6NL, USP8, USPL1, UST, UTP14A, UTP18, UTP6, UTS2B, UXT, VAMP7, VCF2, VCPKMT, VHL, VIRMA, VMA21, VPS13A, VPS13B, VPS13D, VPS18, VPS26A, VPS29,
VPS33B, VPS35, VPS37C, VPS41, VPS45, VPS54, VPS8, VSTM2L, VSTM4, VTA1, VWA8, WAPL, WARS2, WASH2P, WBP11, WDHD1, WDR12, WDR17, WDR18, WDR26, WDR3, WDR33, WDR35, WDR4, WDR45,
WDR53, WDR55, WDR75, WDR89, WFS1, WNK1, WNK3, WWC2, WWC2-AS2, XAB2, XAF1, XIAP, XPO6, XPOT, XRCC3, XRCC4, XTBD1, XYLB, YAE1, YES1, YIPF4, YIPF6, YME1L1, YPEL1, YTHDC2,
YY1, YY1AP1, ZBTB35, ZC3H15, ZC3H3, ZC3H7A, ZC3HC1, ZC4H2, ZCCHC3, ZCCHC9, ZDHHC15, ZDHHC8BP, ZFAND1, ZFP1, ZFP28, ZFP30, ZFP37, ZFP62, ZFP64, ZFP69B, ZFP90, ZFPM1, ZFY, ZFYVE9, ZIK1,
ZMAT5, ZMYM4, ZMYM5, ZNF10, ZNF107, ZNF112, ZNF121, ZNF133, ZNF134, ZNF138, ZNF14, ZNF141, ZNF148, ZNF16, ZNF17, ZNF174, ZNF18, ZNF184, ZNF197, ZNF202, ZNF204P, ZNF212, ZNF221, ZNF222, ZNF223,
ZNF224, ZNF225, ZNF226, ZNF23, ZNF230, ZNF234, ZNF236, ZNF250, ZNF252P, ZNF252P-AS1, ZNF254, ZNF26, ZNF260, ZNF274, ZNF281, ZNF283, ZNF284, ZNF30, ZNF300, ZNF300P1, ZNF302, ZNF317, ZNF322, ZNF331, ZNF33A,
ZNF33B, ZNF35, ZNF350, ZNF354B, ZNF354C, ZNF366, ZNF37BP, ZNF416, ZNF417, ZNF420, ZNF426, ZNF429, ZNF43, ZNF432, ZNF436, ZNF440, ZNF442, ZNF454, ZNF467, ZNF468, ZNF470, ZNF480, ZNF483, ZNF485, ZNF487,
ZNF493, ZNF511, ZNF512, ZNF525, ZNF527, ZNF543, ZNF546, ZNF547, ZNF557, ZNF559, ZNF559-ZNF177, ZNF561, ZNF568, ZNF577, ZNF579, ZNF584, ZNF585A, ZNF585B, ZNF592, ZNF610, ZNF611, ZNF613, ZNF616, ZNF630, ZNF660,
ZNF670, ZNF670-ZNF695, ZNF674, ZNF675, ZNF677, ZNF681, ZNF7, ZNF700, ZNF701, ZNF707, ZNF71, ZNF711, ZNF713, ZNF727, ZNF75A, ZNF763, ZNF765, ZNF772, ZNF776, ZNF780A, ZNF780B, ZNF781, ZNF793, ZNF800, ZNF808,
ZNF81, ZNF814, ZNF823, ZNF829, ZNF830, ZNF835, ZNF836, ZNF84, ZNF845, ZNF846, ZNF85, ZNF853, ZNF860, ZNF879, ZNF880, ZNF91, ZNF93, ZNHIT6, ZRANB2, ZRSR2, ZSCAN23, ZSCAN32, ZSCAN9, ZSWIM2, ZWINT,
ZXDA
